MIR503HG (Homo sapiens): relations recorded in MSigDB transcription factor motif sets

MIR503HG has its expression controlled by FOXO4; GFI1; LEF1; PAX4; SOX5; TBP; YY1; ZEB1.